Johanson-Blizzard syndrome
Drosophila melanogaster, Alliance of Genome Resources disease annotations

A syndrome that involves abnormal development of the pancreas, nose and scalp, with mental retardation, hearing loss and growth failure. It is inherited in an autosomal recessive manner.

Identifier: DOID:14694
Synonyms: ectodermal dysplasia-exocrine pancreatic insufficiency; JBS; malabsorption-ectodermal dysplasia-nasal alar hypoplasia; nasal alar hypoplasia, hypothyroidism, pancreatic achylia, and congenital deafness; nasal alar hypoplasia, hypothyroidism, pancreatic achylia, congenital deafness
Parent terms: is a autosomal recessive disease; is a sensorineural hearing loss; is a imperforate anus; is a intellectual disability; is a exocrine pancreatic insufficiency; is a hypothyroidism; is a ectodermal dysplasia; is a syndrome; is a Growth Disorders
Evidence codes: IEA electronic annotation

Associated genes (1):
- Ubr1 (Ubr1 ubiquitin ligase): implicated via orthology, IEA based on UBR1 (Hsa), Ubr1 (Mmu)
